Organism: Homo sapiens
Source: ChEA3 tissue library, muscle
Content: genes co-expressed with the factor in samples of this tissue

Co-expressed genes (300):
FSD2, RP11-766F14.2, CECR2, NEU3, KLHL31, RRAGD, TMCC1, PLCL2, STYXL2, PPP2R3A, SLC20A2, LMOD2, CEP85, USP13, TXLNB, KIF1B, FBXO40, RMND5A, MYOM2, PPP1R3A, MYPN, HOMER2, APOBEC2, NRAP, RBM24,
CIPC, MTUS1, TRDN, CLASP1, FXR1, DTNA, CASQ1, MYOM1, KBTBD12, LIMCH1, AC013461.1, RASGRP3, NDUFS1, MYBPC1, CACNA1S, SRL, CAND2, PRKCQ, CAMK2A, PIK3C2B, ZBTB18, ANO5, HOMER1, ASB14, LMOD3,
CPEB3, KALRN, STARD7, ZNF41, FEM1A, MYOM3, VWA8, ADRB2, TMEM131L, EPHB1, ZYG11B, PDE4DIP, USP24, ASB11, SVIL, LRRC30, TBX15, PRKAA2, DIS3L, SFMBT1, LRRC39, MYOT, UBR3, RNF144B, ANKRD39,
KPNA4, MAP4, WI2-1896O14.1, SATB1, NR3C2, ZFP3, FAM13C, PFKM, TRAK1, ABCB4, LDB3, KAT2B, OXNAD1, SLCO5A1, PCBD2, TBC1D4, PCM1, ADCY2, ATP1A2, KBTBD2, MYO18A, AGL, C10orf71, SCN4A, GPHN,
AKAP6, EXOC6, RABEP1, KLHL41, LRRC2, SGCG, ESR1, FHIP1A, ITGB6, B3GALNT2, ZBTB44, CMYA5, CLPX, PHTF2, TMEM38B, FAF1, AMY2B, MIA2, CLASP2, MTMR3, PRKN, NT5C1A, PDLIM3, PATJ, AMPD1,
PLCL1, KIAA0408, MYO18B, NEB, YPEL2, EPM2A, WWP1, CLIC5, KANSL3, KIAA0232, SOS2, PLA2G4C, PTPN4, KLHL33, PPARA, ATP8A1, RYR1, DENND2C, PPARGC1B, PKIA, MYLIP, C1orf21, PRKAR2A, TNRC6C, MEF2C,
TPM3, SETD3, TMLHE, SLC9A2, LGALSL, TACC2, AKAP1, SAR1B, USF3, OTUD4, TARS3, CEP68, CACNA2D3, MSS51, CNNM4, TNKS2, CFL2, CAP2, ALPK3, SMPX, NR1D2, ZNF423, CLCN4, NNT, TAPT1,
ATP2A2, CNBP, BOLL, FOXJ3, ZNF366, PHKB, SLC36A2, COQ8A, GUF1, DDI2, TTN, CASTOR3P, SMTNL1, UBE2G1, ANK1, EGF, AMIGO1, COBL, KIF13A, FBXL17, FYCO1, RETREG1, MYOZ3, USP38, BTBD1,
PTGR3, MAPDA, SPTB, JPH1, HSPA2, NUDT3, RPP14, APPL1, RP11-345K20.2, HJV, MRPS30, LONRF2, KIAA1671, TDRD3, CA3, STAU2, ACSS2, ZXDC, ASB8, REV1, PPP1R3C, ANK2, TMEM38A, C2orf68, COQ7,
NPHP1, AGTPBP1, FBXO3, CRY2, RBL1, NXPE3, FHL1, PPM1A, TRAPPC9, KCNS3, PHKA1, FBXO34, PPP1R9A, DAPK2, DCAF5, MYOZ1, MAF, SSH2, ASB4, ENAM, PYGM, KLHL24, PYGO1, OTUD7B, PFKFB1,
MLIP, VEZT, MYL1, CUL4A, RNF115, RPS6KA3, SYNJ2BP, DCAF6, RNF34, DPF3, GTF2IRD2B, MPP7, PAIP2B, XK, FAM47E-STBD1, TRIM45, SLC8A3, ASB15, MED14, FBXW7, ANKRD40, CTNNA3, SIX4, MRS2, ENPP4,
CD38, RPUSD4, ACTN2, TENT5C, RPL3L, ENO3, UBE2D4, CAB39, HS3ST5, SLC25A12, ANKRD46, HSDL2, CAMK2G, THRB, RAVER2, RCOR3, TCEA3, HSF2, DTWD2, RAF1, PHKG1, MYADML2, RILPL1, PLCD4, AFG3L2

Transcription factor: E2F8 (E2F transcription factor 8)
